Organism: Xenopus tropicalis
Source: Gene Ontology annotations
Aspect: molecular function
Evidence codes: IBA biological aspect of ancestor; IEA electronic annotation

Genes annotated directly (1):
- mgmt (O-6-methylguanine-DNA methyltransferase): enables, IEA; IBA

GO term: methylated-DNA-[protein]-cysteine S-methyltransferase activity
Catalysis of the reaction: DNA (containing 6-O-methylguanine) + (protein)-L-cysteine = DNA (without 6-O-methylguanine) + protein S-methyl-L-cysteine.
Identifier: GO:0003908
Synonyms: DNA-6-O-methylguanine:[protein]-L-cysteine S-methyltransferase activity; MGMT
Parent terms: is a S-methyltransferase activity; is a protein methyltransferase activity
